Cnot7 (CCR4-NOT transcription complex, subunit 7)
Mus musculus, TFLink, small- and large-scale evidence

Targets (1):
- Tob1 (transducer of ErbB-2.1)
